Organism: Homo sapiens
Source: miEAA, GO Annotations indirect mature

microRNAs (4):
- hsa-miR-26b-5p
- hsa-miR-296-3p
- hsa-miR-342-3p
- hsa-miR-375-3p

microRNA set: cell adhesive protein binding involved in AV node cell-bundle of His cell communication (GO:0086082)
